Organism: Homo sapiens
Source: Enrichr library PFOCR Pathways 2023
Set type: genes read from a pathway figure of a published paper
Resource: https://pfocr.wikipathways.org/

Genes (10):
LATS2, CCN1, TAFAZZIN, BTC, RUNX2, AREG, LATS1, MYC, CCN2, MST1

Gene list: PMC8009801 F3
Study: PMC8009801
